Pathway: Ribavirin ADME
Species: Rattus norvegicus
Database: Reactome, Enrichment Map gene sets
Identifier: 10187115
Note: members projected from human orthologs

Genes (11):
Ada, Adk, Itpa, Nme1, Nme2, Nt5c2, Pnp, Slc28a2, Slc28a3, Slc29a1, Slc29a3
